Increased total B cell count
Homo sapiens, Human Phenotype Ontology gene annotations

The absolute number of B cells in the blood, per microlitre is above the upper limit of normal of the reference range for the appropriate sex and age-group.

Identifier: HP:0005404
Synonyms: B cell lymphocytosis; Increase in B cell count; Increase in B cell number; Increased number of B cells
Parent terms: is a Abnormal total B cell count

Genes with this phenotype in their diseases (12):
- CARD11 (caspase recruitment domain family member 11): BENTA disease (OMIM:616452, 4/4)
- CASP10 (caspase 10): autoimmune lymphoproliferative syndrome type 2A (OMIM:603909); Autoimmune lymphoproliferative syndrome (ORPHA:3261, frequent)
- FAS (Fas cell surface death receptor): Autoimmune lymphoproliferative syndrome (ORPHA:3261, frequent)
- FASLG (Fas ligand): Autoimmune lymphoproliferative syndrome (ORPHA:3261, frequent)
- IKBKG (inhibitor of nuclear factor kappa B kinase regulatory subunit gamma): Hypohidrotic ectodermal dysplasia with immunodeficiency (ORPHA:98813, frequent); ectodermal dysplasia and immunodeficiency 1 (OMIM:300291, 1/1)
- IL27RA (interleukin 27 receptor subunit alpha): Immunodeficiency 134 (Epstein-Barr virus-specific) (OMIM:621405, 1/1)
- LYN (LYN proto-oncogene, Src family tyrosine kinase): autoinflammatory disease, systemic, with vasculitis (OMIM:620376, 1/3)
- MAP3K14 (mitogen-activated protein kinase kinase kinase 14): immunodeficiency 112 (OMIM:620449, 1/3)
- NCKAP1L (NCK associated protein 1 like): immunodeficiency 72 with autoinflammation (OMIM:618982, 3/5)
- NFKBIA (NFKB inhibitor alpha): Hypohidrotic ectodermal dysplasia with immunodeficiency (ORPHA:98813, frequent)
- PRKCD (protein kinase C delta): autoimmune lymphoproliferative syndrome, type III caused by mutation in PRKCD (OMIM:615559, 2/2)
- PTPRC (protein tyrosine phosphatase receptor type C): immunodeficiency 105 (OMIM:619924, 1/1)
